Organism: Homo sapiens
Source: ChEA3 tissue library, lung
Content: genes co-expressed with the factor in samples of this tissue

Co-expressed genes (300):
ZNF264, ZNF8, GTF2IP7, C5AR2, AGO3, CCDC90B, GPR82, ZNF426, RP11-226E21.4, SERPINA10, CATSPER2, ZNF562, IRAK1BP1, TIMM23B, ZNF891, ACBD7, ZNF667, SLC4A8, PTGR2, ZNF506, HEMK1, C2orf81, ZNF850, NOPCHAP1, SHPRH,
ZNF200, ZNF714, CCDC144BP, SPATA6L, ABRAXAS1, RPAP2, HACE1, ZNF445, RP11-307A17.2, A1BG, INTU, YIPF4, RP11-484L7.2, ALG11, MPV17L, SLC35E3, ZNF793, LRCH3, ZNF480, SZT2, NRDE2, ACOT11, ZNF587, ZNF788P, ZNF383,
POLR2J3, LRIG2, SLC60A2, RAD51D, NBPF9, SCAND2P, FRK, MTO1, ATP9B, LCLAT1, ZNF493, CLN5, ADAM32, TIGD1, PKD1L2, RPS6KA5, ZNF37BP, TBC1D32, FSIP2, REV3L, NIBAN3, ZNF527, C2CD3, AC008565.1, PUS7L,
PAAF1, CRYBB2P1, CCDC30, FAM241A, ZNF280D, HELB, ODF2L, ZNF844, CCDC125, FBXO15, ZNF519, PDE6A, CCDC122, ACSM2A, ZNF7, ATXN3, CCDC144A, INO80C, KIR3DX1, MIPOL1, RP11-9J18.1, PDE12, IRGQ, PLEKHD1, ZNF557,
FAM228B, ZNF556, KCNB1, HLA-L, KPNA5, DDHD1, GK5, KIAA1328, MAPKAPK5, ERVW-1, TMEM192, C15orf40, WDPCP, AC073065.3, MTRFR, CYB5R5, NEDD4, LINC02210, SFXN2, MBD5, ASPA, SULT1B1, ORC4, HINFP, OPHN1,
CEP43, FAM221A, ASTN2, TMEM212, CYP46A1, CFAP69, MCF2L2, ZNF713, ZNF471, NME7, ZNF665, C2orf92, ZNF490, CTD-2554C21.2, ZNF780A, RASGRP3, ZNF124, PPIP5K2, IZUMO1, ZNF621, PCDHA4, ZSCAN30, ZNF43, CA5A, ADAMTSL3,
ACSM2B, IGHVII-30-43, CNKSR3, ZC3H11D, SPTLC3, TTC34, SCART1, B4GALNT2, CCDC150, TCF23, FER1L5, CACNG8, GLB1L3, FAM227A, DNAJC16, MYLK3, TYW5, ASB3, RP11-646I6.3, FTO, DPH6, ZNF225, CFAP54, MAB21L3, FBXO24,
SRD5A1, TPH2, ZKSCAN3, MMS22L, ZNF429, ARSG, ZNF766, CHST12, ZNF670-ZNF695, ZDHHC24, AL136097.1, XKR9, WTIP, SFT2D2, CSPG4P12, ACSF3, ZNF26, POLR1HASP, TBC1D8B, TAF8, RP11-111M22.2, EYS, C4BPB, ARID1B, DMAC2L,
CYP3A5, STK33, NXNL2, KIAA2012, ZNF785, ABCC9, ZNF826P, GFOD2, TMEM45A, CYSLTR1, CCDC169, METTL21A, VPS13B, GEMIN6, AAK1, GYG2P1, SLC27A5, BLOC1S6, RASEF, ZBTB37, RGMA, TRIM73, SAR1B, ZNF674, AC073333.1,
PIK3C3, EFHC1, ZNF549, CHST6, SLC25A45, EFCAB3, DISP2, ANKLE1, PCSK7, UNC13C, SLC22A25, ZNF765, RP11-47I22.4, SMAD2, FGF13, XPNPEP3, FER, PGBD2, ZNF273, AL023806.1, UNC80, PGM5P2, CYP27C1, STK3, TSSC2,
DYNAP, GSTO2, MDM4, CYB5R4, TTC7B, PARP15, ZNF529, AC008072.1, PEAK1, RP11-308D16.2, HTN1, RP11-536C10.3, AP002962.1, NEGR1, GADL1, FADS6, FBXL20, ZBTB8B, TMEM182, CATSPERG, MPLKIP, SHISA9, FAM47E, SMIM8, IGFL4,
ZNF431, SHC4, DPY19L2P2, ETFB, RP11-1023L17.2, KATNAL2, APOL4, RP11-10O17.1, LYRM7, PIAS2, RDH16, CTC-281F24.3, C4orf36, NANOG, CROCCP3, ZNF616, ZDHHC15, ABHD18, RP11-504P24.3, DELEC1, RNF115, CECR7, ZNF675, L2HGDH, ATP10B

Transcription factor: ZNF814 (zinc finger protein 814)
